Relations of Homo sapiens SGK3 in curated interaction databases, through Pathway Commons

SGK3 interacts with AIP (IntAct/BioGRID) [PMID 32707033]; AMHR2 (BioGRID) [PMID 33961781]; ANXA5 (IntAct/BioGRID) [PMID 32707033]; APP (BioGRID) [PMID 21832049]; ATP5PB (IntAct/BioGRID) [PMID 32707033]; ATP5PO (IntAct/BioGRID) [PMID 32707033]; BLVRB (BioGRID) [PMID 36736316]; CACYBP (IntAct/BioGRID) [PMID 32707033]; CCDC186 (BioGRID) [PMID 36736316]; CCNF (BioGRID) [PMID 36114006]; CCT5 (IntAct/BioGRID) [PMID 32707033]; CD79B (IntAct/BioGRID) [PMID 28514442, 33961781]; CDC37 (IntAct/BioGRID) [PMID 32707033, 33961781]; CHD3 (IntAct/BioGRID) [PMID 32707033]; CHD4 (IntAct/BioGRID) [PMID 32707033]; CHERP (IntAct/BioGRID) [PMID 32707033]; COL4A5 (IntAct/BioGRID) [PMID 32707033]; CTBP2 (BioGRID) [PMID 36736316]; CTNNBIP1 (BioGRID) [PMID 33961781]; CYP19A1 (BioGRID) [PMID 33961781]; DNLZ (BioGRID) [PMID 33961781]; DYNC1H1 (IntAct/BioGRID) [PMID 32707033]; ELOC (BioGRID) [PMID 36736316]; ERC1 (IntAct/BioGRID) [PMID 32707033]; ERP44 (IntAct/BioGRID) [PMID 32707033].
SGK3 interacts with ESR1 (BioGRID) [PMID 21084382]; EXOSC1 (IntAct/BioGRID) [PMID 32707033]; GSK3A (HPRD) [PMID 11035810]; GSK3B (BioGRID/HPRD) [PMID 12054501, 21988832]; GYS1 (IntAct/BioGRID) [PMID 32707033]; HSD17B4 (BioGRID) [PMID 33762355]; HSP90AA1 (BioGRID) [PMID 22939624]; HSP90AB1 (IntAct) [PMID 22939624]; ICAM1 (IntAct/BioGRID) [PMID 28514442]; ITCH (IntAct/BioGRID/HPRD) [PMID 16888620]; KAT7 (BioGRID) [PMID 36736316]; MAP1B (IntAct/BioGRID) [PMID 32707033]; MAPK1IP1L (IntAct/BioGRID) [PMID 32707033]; MCM6 (IntAct/BioGRID) [PMID 32707033]; MRPL1 (IntAct/BioGRID) [PMID 32707033]; MRPL12 (IntAct/BioGRID) [PMID 32707033]; MRPL16 (IntAct/BioGRID) [PMID 32707033]; MRPL49 (IntAct/BioGRID) [PMID 32707033]; NCKAP1 (IntAct/BioGRID) [PMID 32707033]; NEDD4L (BioGRID) [PMID 23589291]; NHERF2 (HPRD) [PMID 11751930]; NISCH (IntAct/BioGRID) [PMID 32707033]; PDK1 (IntAct) [PMID 16888620]; PDPK1 (HPRD) [PMID 10548550]; PHKA1 (BioGRID) [PMID 33961781].
SGK3 interacts with PLOD1 (IntAct/BioGRID) [PMID 32707033]; PRDX6 (IntAct/BioGRID) [PMID 32707033]; PRNP (BioGRID) [PMID 36543142]; PTCD3 (IntAct/BioGRID) [PMID 32707033]; PURA (IntAct/BioGRID) [PMID 32707033]; RAB7A (IntAct/BioGRID) [PMID 32707033]; ROCK2 (IntAct/BioGRID) [PMID 32707033]; SEPTIN2 (IntAct/BioGRID) [PMID 32707033]; SGK2 (IntAct/BioGRID) [PMID 32707033]; SMCO1 (IntAct/BioGRID) [PMID 27107012]; ST13 (IntAct/BioGRID) [PMID 32707033]; TRMT1L (IntAct/BioGRID) [PMID 32707033]; UBE2M (IntAct/BioGRID) [PMID 32707033]; ULK1 (IntAct/BioGRID) [PMID 32707033].